Set: MLK1
Species: Homo sapiens
Database: Harmonizome dataset Kinase Library Serine Threonine Kinome Atlas
Description: mitogen-activated protein kinase kinase kinase 9.  (NCBI Entrez Gene Database, 4293)
Set type: kinase
Association: substrate-kinase associations from high-thorughput phosphoproteomics data
Measurement: protein phosphorylation by PSPA

Genes (100):
TBC1D4, EIF5B, LRPPRC, TTN, LRCH1, LRCH2, DCUN1D5, SART1, EHBP1, DMAP1, CTR9, ARHGAP11A, KCNMB4, VRK2, SPEN, KIF2C, ATP8B1, CPSF7, TRMO, MKI67, EPS8, TRA2B, DNTTIP2, TSC22D4, TNRC6C,
TUT7, ANLN, STK26, ARHGAP19, SFPQ, ZBTB21, RPS27L, SF3B1, CWF19L2, KCNQ1, PHIP, GRB2, TAF6L, NRF1, NFE2L2, ELF1, SRSF4, SRSF7, SRC, AKAP6, AKAP7, RBM34, MLLT3, PTGDR2, SUDS3,
KDM1A, SLC45A4, RANGAP1, RPS27, PRKDC, DKC1, CTNNA1, MORC3, REV3L, PDCD11, TMPO, PTDSS1, NCAPH2, TICRR, ZNF830, FKBP15, UFD1, ADCY5, ADCY9, ASXL2, EFCAB14, PGBD3, FXR2, RBM25, INCENP,
IFI16, EIF2S2, EFR3A, DGKG, FLOT1, CENPK, SSH1, ARHGEF26, NOPCHAP1, CDK12, CDK13, RCN2, LMCD1, C2CD2L, NIFK, PIK3C2A, NOP58, AKTIP, NAT10, CCNH, ERCC6L, PPP1R12A, ESF1, TNS2, CDK16
